Glycogenosis, Type IA. Von Gierke Disease
Homo sapiens, SMPDB, Enrichment Map gene sets

Identifier: SMP0000581

Genes (22):
- PC (pyruvate carboxylase)
- PGAM1 (phosphoglycerate mutase 1)
- SLC37A4 (solute carrier family 37 member 4)
- BPGM (bisphosphoglycerate mutase)
- ALDOA (aldolase, fructose-bisphosphate A)
- MPC1 (mitochondrial pyruvate carrier 1)
- G6PC1 (glucose-6-phosphatase catalytic subunit 1)
- MDH2 (malate dehydrogenase 2)
- PGM1 (phosphoglucomutase 1)
- SLC25A11 (solute carrier family 25 member 11)
- PANK1 (pantothenate kinase 1)
- GALM (galactose mutarotase)
- ENO1 (enolase 1)
- TPI1 (triosephosphate isomerase 1)
- GPI (glucose-6-phosphate isomerase)
- LDHA (lactate dehydrogenase A)
- SLC2A2 (solute carrier family 2 member 2)
- PGAM2 (phosphoglycerate mutase 2)
- FBP1 (fructose-bisphosphatase 1)
- PCK1 (phosphoenolpyruvate carboxykinase 1)
- HK2 (hexokinase 2)
- GAPDH (glyceraldehyde-3-phosphate dehydrogenase)
